PKNOX2 (PBX/knotted 1 homeobox 2)
Homo sapiens, DoRothEA, low-confidence levels D and E

Confidence scale: A (highest, curated) to E (lowest, predicted from motifs or co-expression)

Confidence E, positive mode of regulation (638):
AADACL4, ABCA10, ABCA3, ABCA4, ABHD14A, ABHD4, ACOX2, ACSL6, ADAM29, ADAMTS12, ADAMTS7, ADAMTSL3, ADARB1, ADCY1, ADCY5, ADGRA2, ADGRB2, ADGRB3, ADGRL2, ADORA2A, ADRA1B, AFAP1L1, AFAP1L2, AHCY, AKAP1,
AKR1C2, AKT1, ALOX15B, ANAPC5, ANGPTL2, ANK2, ANKRD35, ANKRD44, ANTXR1, AOC2, AOPEP, AP3D1, AP3S2, APBA3, APLN, APLNR, ARHGAP24, ARHGEF25, ARHGEF40, ARID5A, ARK2C, ARL10, ARNT2, ARSI, ART3,
ASTN2, ATAD2B, ATG13, ATP1B2, ATP2B2, ATP6V0E2, ATP8B4, AZIN2, B3GNT9, B4GALNT1, B4GALT7, BANP, BBS4, BGN, BICD1, BIN1, BLCAP, BMP4, BPGM, BTBD3, BTBD9, C10orf62, C1orf198, C3orf18, CACNA1C,
CACNA1G, CADPS, CALHM2, CAMK1D, CAMK2A, CAP2, CAPN5, CAPN6, CARD10, CARNS1, CASTOR1, CAV3, CBFA2T2, CBFA2T3, CCDC149, CCDC158, CCDC3, CCDC68, CCDC8, CCND2, CD81, CDCA2, CDH11, CDH19, CDK14,
CEP131, CEP295, CERCAM, CFAP61, CFAP65, CFAP74, CHRD, CHRM4, CHST12, CIMIP2A, CIMIP6, CIP2A, CLIP2, CLSTN1, CMTM5, CNKSR2, CNRIP1, CNTNAP1, COL11A2, COL15A1, COL16A1, COL1A1, COL1A2, COL27A1, COL3A1,
COL5A1, COL8A2, COQ8A, CORO2B, COX4I2, COX6A2, COXFA4L2, CPQ, CPSF3, CPXM2, CRACD, CRACR2B, CRMP1, CRNKL1, CRYBB2, CTDSP2, CTNNA3, CTTN, CXCL12, CXorf58, CYB5B, CYBA, CYP2C8, CYP4B1, DAB2IP,
DACT1, DAPK3, DBNL, DDR1, DDX11, DEFB105A, DENND2A, DENND2B, DGKD, DIPK1C, DLG3, DLG4, DMBT1, DNAJB5, DNM2, DOCK9, DOK5, DPAGT1, DPH5, DPT, DPYSL3, DRD1, DVL2, DZIP1, ECM1,
EDNRA, EDRF1, EFCC1, EFEMP2, EFNB2, EFR3B, EFS, EMCN, EMID1, EMILIN1, ENG, EOLA1, EPB41L1, EPB41L2, EPHA3, EPHA5, ERBB2, ERCC2, ERMN, EVC2, EXD1, EXOC3L4, F2RL1, FAAP100, FAM117A,
FAM13A, FAM227A, FBXL7, FBXO17, FEZ1, FGD1, FGFR4, FLT3LG, FMNL3, FN1, FNDC5, FNDC8, FOLH1, FOXD3, FOXJ2, FOXO6, FOXS1, FRAS1, FREM1, FRMPD4, FXYD6, GALNT16, GAP43, GBP1, GBP4,
GCOM1, GDF11, GFRA3, GFRA4, GJC2, GLI2, GLI3, GLIS2, GLIS3, GLT8D2, GNA14, GP5, GPAT3, GPHRA, GPR119, GPSM1, GRB14, GRIA1, GRIK2, GRIN3B, GRIP2, GRM7, GSTA4, GSTM5, GUCY1A1,
GUCY1B1, H2AC4, HCST, HDAC6, HMGA1, HMGB4, HMGN3, HMOX1, HS3ST3A1, HSPA12A, HSPB7, IARS1, IDH3G, IGDCC4, IGFBP5, IL11RA, IL17RD, IL33, IL3RA, INF2, INSC, IQSEC1, ISLR, ISYNA1, ITFG2,
ITGAE, ITIH5, JAM2, JAM3, JCHAIN, KAZALD1, KCNJ11, KCNK4, KCNS2, KIAA1549, KRTAP17-1, LARGE1, LCORL, LDB3, LDHB, LGALS9C, LILRA4, LILRB1, LINGO3, LIX1L, LMO2, LMO4, LOXL1, LRFN5, LRRC17,
LRRC31, LRRC4, LRRC4B, LRRC4C, LRRK2, LRRTM4, LTBP3, LTBP4, LUM, LVRN, LY6G5C, LYRM9, MAB21L3, MAGED2, MAN1C1, MAOA, MAP3K5, MAPK10, MAPKBP1, MAPRE2, MARCHF4, MARCHF8, MASP1, MCAM, MCC,
MCF2L2, MECP2, MEGF8, MEOX2, MFAP2, MFAP3L, MFAP4, MID1, MLPH, MMP16, MMP17, MOXD1, MPRIP, MPZ, MRC2, MRPL38, MTMR14, MTOR, MUC1, MYB, MYBPH, MYH10, MYL5, MYLK, MYOZ3,
MYZAP, NAIP, NAT1, NAV1, NAV3, NDP, NDST1, NETO2, NF1, NFASC, NFATC4, NHLH2, NHS, NIBAN3, NIN, NLGN3, NLRP13, NME4, NOL12, NOS2, NOTCH3, NR3C1, NREP, NRXN1, NRXN2,
NTM, NTRK2, NUMB, NXF1, NXN, OLFML1, OPCML, OR10H5, OR13F1, OR13H1, OR2A4, OR2A7, OR4E2, OR4F16, OR4F21, OR5P3, OSBPL5, OXCT1, OXT, P2RX4, P3H3, PABIR3, PAFAH2, PAK1, PAMR1,
PASK, PCBP4, PCDH10, PCDHB10, PCDHB15, PCDHGC3, PCSK2, PDCD7, PDE5A, PDGFRL, PDPN, PDZD2, PDZD8, PDZK1IP1, PFKFB4, PGS1, PHAF1, PHF24, PHLPP2, PIK3AP1, PITPNM2, PKIA, PKIB, PKIG, PLA2G2A,
PLCG2, PLCXD1, PLP1, PLPP1, PML, PMPCA, PNMA8A, PNMA8B, POU2F2, POU2F3, POU6F1, PPFIA1, PPME1, PPP1R3A, PRDM16, PRR11, PRR25, PRRT2, PRRX1, PRTFDC1, PSEN1, PSMD2, PSMD8, PTCH2, PTCHD4,
PTGER1, PTHLH, PTN, PTPN6, PTPRF, PTPRS, PYGM, QSOX2, RAB26, RABGAP1L, RABL2A, RABL2B, RABL6, RAD51D, RARRES2, RASGEF1C, RASL12, RBP1, RCAN2, REEP2, RESP18, RFTN1, RGL1, RGPD4, RGS9,
RHOJ, RIOK1, RMP64, RND2, RNF150, RNF220, ROBO1, ROR1, RPAP3, RRBP1, RUNDC3B, RUNX1T1, RUSC2, RXRG, RYR2, SAA1, SAG, SASH1, SASH3, SCARA3, SCGB1A1, SCML1, SCN4B, SDC3, SDK1,
SEC16A, SEPTIN5, SERPINB6, SEZ6L, SGCG, SGIP1, SGSM1, SHANK2, SHF, SHISA3, SIGLEC10, SIL1, SKA2, SKP2, SLC13A3, SLC16A2, SLC16A7, SLC17A7, SLC19A1, SLC22A17, SLC25A31, SLC28A1, SLC38A3, SLC4A5, SLC50A1,
SLC51B, SLC5A5, SLC6A7, SLC7A8, SLC9A8, SLITRK5, SMARCD3, SMIM10L2A, SMO, SNRNP70, SOD3, SOSTDC1, SOX4, SPAG6, SPMIP5, SPRED2, SPRYD7, SPTAN1, SPTBN4, SSC5D, SSPN, STEAP2, STK32A, STK38L, STMN3,
STUM, SULT1C4, SULT2B1, SYCE3, SYNGR1, SYNGR3, SYNPO, TAF1A, TAFA3, TCEAL5, TCF21, TCF25, TCF4, TEFM, TEPSIN, TET1, TEX44, THEMIS2, THOP1, THY1, TIE1, TIFAB, TLL2, TMC2, TMCC2,
TMCO6, TMEM132D, TMEM184B, TMEM185A, TMEM9, TMOD2, TMPRSS7, TNN, TNXB, TPPP3, TRAPPC11, TRERF1, TRIM55, TRIM7, TRIOBP, TRO, TRPC3, TRPV6, TSFM, TSHZ2, TSPAN11, TSPYL5, TTC7B, TTYH2, TUB,
TUBA4A, TUBG2, TUSC3, TVP23A, UBA5, UBE2QL1, UBL5, UFC1, UNC45A, VANGL2, VAV2, VEGFD, VPS16, VSNL1, VSTM1, VSTM4, WDPCP, WIPF3, WNK2, WSCD2, XKR4, YEATS2, YWHAZ, ZBTB45, ZC3H14,
ZC3H3, ZDHHC14, ZFPM2, ZFTA, ZG16, ZMIZ2, ZNF124, ZNF423, ZNF485, ZNF74, ZNF865, ZP3, ZSCAN18
